Organism: Homo sapiens
Source: ChEA3 tissue library, cervix
Content: genes co-expressed with the factor in samples of this tissue

Co-expressed genes (300):
SHOX, DAW1, CELF4, RHD, RP11-354K4.1, RP11-451G4.2, RP4-569D19.5, ANKS4B, PCDH9, PTGIR, DPP6, HEPACAM, RP11-154D6.2, ZNF414, AICDA, RSRC1, MORN3, ZNF280B, BTBD7P1, RBFOX3, CRPPA, ZNF333, KLLN, RAB12, SCRG1,
CNKSR2, GPLD1, DPPA4, MIR9-1HG, RP5-994D16.11, NIFKP4, RP11-38O23.4, PARD6B, C16orf54, ATP8A2, NEK5, NEUROD1, DOK2, LIN52, ZNF570, RND1, VRK3, COMP, PDE11A, CD3G, GPR35, FAM124A, CRB1, SLC15A1, MS4A10,
BTBD9, C9orf78, LLNLF-187D8.1, CACNA1D, STAG2, ABC7-42418200C9.1, GCM1, HIF3A, KLHDC1, PAX5, SLC29A4, PPARA, FKBP9P1, CEBPZOS, SYT14, NANOG, CACNA1A, GPM6B, CABYR, SLC25A48, U2AF1L4, ZSWIM1, CSF2RA, BTN3A2, NOVA1,
ASGR1, PPIL6, SLC36A3, PSG2, BROX, AFMID, MYO3B, ZNF483, SLC60A2P1, ITPRIPL1, FGF8, USP27X, AC008686.1, MARVELD2, CCNDBP1, SLC26A4, PPIAL4G, HMGN1P14, ENPP1, MMACHC, LRRC37A, CELF5, RIPPLY3, SPATA4, RPS3AP46,
RP11-266L9.1, FBXO48, CCR4, CT55, MED15P9, AP1M1, WBP2NL, CNDP1, HS3ST3B1, MARVELD3, AC004386.4, ARID3A, BCL10, TBR1, ADRB1, FAM76A, RPS2P45, KCNT1, EMX2, RSPH10B2, CACNA1E, LYPD4, TRIM72, GSDMA, ELAVL3,
SERAC1, KB-1980E6.2, AC083899.1, PPM1N, RP11-93O17.2, ICA1L, RP11-350G24.2, LRRC4C, KCNMB4, RP5-928E24.4, CNR2, GRIA4, KIN, SCUBE1, NOVA2, TRPM8, RP1-34L19.1, HTATSF1P1, RP11-217O12.1, SPMIP5, SIX3, GPR83, GBP1P1, DCLRE1C, POU2F3,
RP11-503N18.5, ZNF66, BAG4, AC091493.1, OPRK1, SLC35G5, KLHL34, RP11-820K3.2, KLHL30, USF1, SRGAP2B, GDF5, ALG14, RP11-483G21.3, SLC41A2, NKX3-1, CTD-2245F17.3, FAM234B, IL12RB1, CTD-2062F14.2, TRMT9B, RP11-638L3.4, AC074141.3, CT45A9, RP11-788M5.3,
RNF5P1, OR2A2, CT45A8, HABP2, LANCL3, DNAJB5P1, KRT18P36, MYADML, TCEANC, ATP5MC2P4, UBTFL11, ZNF683, IPO8P1, IL1RAPL1, HMGN1P16, BCLAF1P2, RP1-203P18.1, FOXJ1, ITGAD, PIGX, ADAM5, SARDH, GAPDHP68, ICAM2, RPSAP6,
CBX3P9, ZNF284, FAM110D, ZNF286B, LRRC19, ARHGAP44, HNF1B, RBM43, RHOXF2B, CDH7, RP11-44M6.3, HMGB3P24, IRX2, MOGAT3, ZC2HC1C, LRRC74B, CDKL1, ZNF385D, AGBL2, RP11-1021N1.1, ANKS1B, TRIM67, EMCN, PODNL1, PDILT,
RP11-475E11.9, AP005901.1, KCNMB1, ADAMTS18, AC000367.1, TPI1P1, F8A2, RP11-325O24.5, FBXL17, RP11-362F19.2, UNGP1, GPALPP1, RP11-349N19.2, AMER3, STK31, PAK5, GNRHR2P1, AC013470.6, ELAPOR1, KLK7, RND2, MTX1LP, FRMPD1, DPF3, AC005086.2,
SLC5A5, TLCD2, ANKRD13D, RIMKLBP1, LMO3, KLK2, KLHL33, RP11-24B13.2, SFI1, SYCP3, GABBR2, FOXP2, SLC25A42, RPL7AP66, GDPGP1, MSX1, RP11-15G8.1, GNPTAB, SULT1A1, CTD-2165H16.3, PCDHGB6, GLDN, GLRA1, GPATCH2, ZNF578,
SLC3A1, TIPE1, EFR3B, ZSCAN4, SUMO4, RP11-484L7.1, DAPL1, MS4A4E, GFAP, PEAK3, ASPRV1, ZNF285, RBM23, MIXL1, CPEB1, AC006509.7, CTD-3105H18.18, ZBTB20, SLC4A1, TDRD12, ZBTB3, AC002310.17, AARS1P1, ABC12-47043100G14.2, ABC9-43961700F1.1

Transcription factor: ZNF688 (zinc finger protein 688)
